Mitotic Telophase/Cytokinesis
Homo sapiens, Harmonizome dataset Reactome Pathways 2024

Link: https://reactome.org/PathwayBrowser/#/R-HSA-68884
Set type: pathway
Association: protein-pathway associations from curated pathways
Measurement: association by literature curation

Genes (13):
- KIF20A (kinesin family member 20A)
- KIF23 (kinesin family member 23)
- MAU2 (MAU2 sister chromatid cohesion factor)
- NIPBL (NIPBL cohesin loading factor)
- PDS5A (PDS5 cohesin associated factor A)
- PDS5B (PDS5 cohesin associated factor B)
- PLK1 (polo like kinase 1)
- RAD21 (RAD21 cohesin complex component)
- SMC1A (structural maintenance of chromosomes 1A)
- SMC3 (structural maintenance of chromosomes 3)
- STAG1 (STAG1 cohesin complex component)
- STAG2 (STAG2 cohesin complex component)
- WAPL (WAPL cohesin release factor)
